Relations of Homo sapiens IPO13 in MSigDB transcription factor motif sets, through Pathway Commons

IPO13 has its expression controlled by HIF1A; MAFG; MAX; MEF2A; MYC; MYCN; MYOD1; NFE2L2; SP1; TCF3; ZIC1.